# HTR3B IDG ionchannel ARCHS4 coexpression

Organism: Homo sapiens
Source: Enrichr library ARCHS4 IDG Coexp
Set type: genes whose expression correlates most with the named gene across public RNA-seq samples
Resource: http://amp.pharm.mssm.edu/archs4

Genes (299):
ABCA9, AC008072.1, AC016712.1, AC024560.3, AC110926.4, AC156455.2, ACKR2, ACOT11, ADAMTSL3, ADGRD2, AKR1B15, AL023806.1, AL049794.1, AL365202.1, ALG11, AMD1P4, ANKLE1, ANKRD20A19P, AP002962.1, AP003068.18, AP005901.1, AP006285.1, AP006285.2, AP1S3, AP4S1,
AP5S1, ARHGAP28, ASB18, ASB3, ASB4, ASPA, ATP1A4, ATP8B3, C1orf56, C2orf68, C2orf81, C2orf92, C4orf36, CA5A, CA5B, CATIP, CATSPER2, CATSPERB, CCDC122, CCDC144A, CCDC169, CCDC171, CCDC200, CCDC30, CCDC38,
CEACAM22P, CFAP69, CFAP74, CFAP92, CFAP97D1, CHRM5, CHRNB4, CHST12, CLLU1, CNKSR3, COX18, CRPPA, CRYBB2P1, CTC-281F24.3, CTD-2521M24.4, CTD-2554C21.2, CYB5R5, CYP46A1, DELEC1, DMBT1L1, DOCK8-AS1, DRC8, DYNAP, EFCAB3, EFCAB5,
EFCAB6, EPPIN, EPS15P1, F2RL3, FADS6, FAM153CP, FAM221A, FAM228B, FBXO15, FBXO24, FBXO48, FBXW12, FER1L5, FLJ42102, FOXL2NB, FRK, GADL1, GALR1, GLIPR1L2, GPR155, GRM6, GRM7, GSTO2, GTF2IP7, GTF2IRD2,
GYG2P1, HCAR1, HLA-L, HMGB1P39, HMGB1P8, HNRNPA1P54, HTN1, HTN3, HTRA4, HYKK, IARS2P1, IBA57, IGFL4, INO80C, INSL6, INTU, IZUMO1, IZUMO2, KCNV1, KCTD19, KIF6, KIR3DX1, LCLAT1, LCN15, LDHAL6CP,
LHFPL5, LINC02210, LINC02898, LLPH, LRMDA, LRRC57, LRRC74B, MAGIX, MAS1, MBD5, MCF2L2, MDS2, MILR1, MOGAT3, MORN3, MPLKIP, MRLN, MRPS17P1, MTRFR, MYCBPAP, NCMAP, NDE1P2, NIM1K, NOTO, NPAP1,
NPFFR1, NUGGC, NXNL2, OLA1P3, OPRM1, OR11A1, OR7D2, ORC4, OTUD6A, P2RX5-TAX1BP3, PANO1, PATE4, PCBD2, PCDHA10, PCDHA4, PCDHB1, PCDHGA6, PCDHGA8, PDCD6IPP2, PDE4C, PDZD7, PGBD4, PKD1L2, PNPLA1, POTEC,
POU5F2, PPP5D1P, PRDM7, PRSS27, PTGR2, RGPD5, RHBG, RNF222, RP1-217P22.2, RP1-76C18.1, RP11-111M22.2, RP11-153M7.3, RP11-15G8.1, RP11-203I2.2, RP11-226E21.4, RP11-229P13.2, RP11-270M14.1, RP11-2I17.1, RP11-307A17.2, RP11-347J14.4, RP11-386I23.1, RP11-39E3.4, RP11-44F14.1, RP11-453N18.1, RP11-455G16.1,
RP11-480I12.9, RP11-484L7.1, RP11-484L7.2, RP11-490K7.4, RP11-526A4.1, RP11-536C10.3, RP11-551L14.4, RP11-586D19.1, RP11-646I6.3, RP11-749H20.3, RP11-74M13.4, RP11-762H8.2, RP11-77H9.1, RP11-820K3.3, RP3-449O17.1, RP4-635E18.9, RP5-1000K24.2, RP5-1198O20.5, RPL21P122, RPL21P135, RPS6KA5, RRN3P1, RSKR, RSPRY1, SFXN2,
SH2D3A, SH2D6, SIGLEC8, SLC14A2, SLC22A25, SLC30A2, SLC35E3, SLC52A1, SLC9A4, SLFN12L, SNX29P2, SPATA1, SPATA6L, SPRYD4, STPG1, STRC, SUCLA2P1, SUGT1, SULT1C5P, TAS2R4, TCAF2, TCF23, TEX35, TIGD1, TLCD2,
TMC2, TMEM105, TMEM116, TMEM192, TMEM212, TMEM213, TMEM236, TOGARAM2, TOR1AIP2, TPH2, TPTE2P2, TRAPPC3L, TRIM73, TSLIG3C, USHBP1, VENTXP4, WHAMMP3, WTIP, XKR9, XPNPEP3, XRRA1, YWHAQP5, ZBTB8B, ZC3H11D, ZDHHC15,
ZNF169, ZNF320, ZNF333, ZNF345, ZNF37A, ZNF426, ZNF429, ZNF471, ZNF519, ZNF527, ZNF554, ZNF556, ZNF665, ZNF670-ZNF695, ZNF674, ZNF713, ZNF716, ZNF774, ZNF793, ZNF814, ZNF835, ZNF891, ZNF969P, ZNF99
